Granulomatous hypophysitis
Homo sapiens, Enrichr library Rare Diseases AutoRIF ARCHS4 Predictions

Set type: genes associated with a disease
Resource: https://amp.pharm.mssm.edu/geneshot/

Genes (200):
ABHD12 ACP2 ACP5 ADA2 ADAP2 AIF1 AMPD3 AOAH APOBR ARHGAP31 ARPC1B ASAH1 ATP6V1B2 ATP6V1F BCAP31 BLVRB C1QA C1QC C3AR1 C5AR1 CAPG CAPZB CCL17 CCR1 CCR5
CCRL2 CD14 CD163 CD163L1 CD1B CD1E CD209 CD84 CD86 CHMP4B CHST11 CLEC10A CMKLR1 CPVL CREG1 CSF1R CST3 CSTB CTSA CTSB CTSD CTSH CTSL CTSS CTSZ
CXCL16 CXCR2P1 CYBA CYBB CYP27A1 DOK2 EHD1 EMILIN2 F13A1 FCER1G FCGRT FERMT3 FLVCR2 FOLR2 FPR3 FTH1 FTL FUCA1 GGTA1P GLA GLIPR2 GM2A GNAI2 GPR84 GPX1
GRN GSTO1 HCK HEXB HK3 HLA-DRB1 HMOX1 ICAM1 IFI30 IFNGR2 IGSF6 IL10RA IL1RN INSIG1 IRF5 ITGAM ITGAX KCNK13 KCNN4 KCNQ1 KIAA0930 LAPTM5 LGALS9 LGMN LHFPL2
LILRB2 LILRB4 LILRB5 LIMS1 LIPA LY96 M6PR MAN2B1 METRNL MFSD1 MGAT1 MMP12 MMP19 MMP9 MOB3C MPEG1 MPP1 MRC1 MS4A4A MS4A7 MSC MYO9B NAGA NCF2 NCKAP1L
NINJ1 NPC2 NPL NR1H3 NRROS OAZ1 OSCAR PGD PI4K2A PIK3R5 PILRA PKD2L1 PLA2G7 PLAUR PLD3 PLEKHO1 PLEKHO2 PPM1M PRKCD PRSS36 PSAP PSTPIP2 PTPRE RAB20 RAB31
RAB7B RASSF4 RGS10 RHOG RNASE1 RNASE6 RNF130 RNH1 RPS6KA1 RUFY4 SCPEP1 SEMA6B SIGLEC1 SIGLEC9 SIRPA SLAMF8 SLC15A3 SLC27A3 SLC2A6 SLC36A1 SLC37A2 SLC43A2 SLC49A3 SLC7A7 SLCO2B1
SPHK1 SPI1 SQOR SRC STAB1 STX11 STXBP2 TBXAS1 THEMIS2 TMEM51 TNFRSF1B TNFSF13 TNIP1 TOM1 TPP1 TREM2 TRPM2 TRPV2 TSPAN33 TSPO TWF2 TYMP TYROBP UNC93B1 VSIG4
